# nasal pit epithelium

Organism: Mus musculus
Source: Alliance of Genome Resources curated wild-type expression
Aspect: anatomical structure
Further genes annotated only to more specific terms: 3048

Genes expressed here (42):
- Pax6 (paired box 6): (TS19, immunohistochemistry) PMID:30133047; (TS17, immunohistochemistry) PMID:30133047
- Fgf8 (fibroblast growth factor 8): (TS17, RNA in situ) PMID:11641221; (TS17, RNA in situ) PMID:7768185; 2 more
- Csnk2b (casein kinase 2, beta polypeptide): (TS19, immunohistochemistry) PMID:8184654
- Usp8 (ubiquitin specific peptidase 8): (TS17, immunohistochemistry) PMID:20633544
- Pax3 (paired box 3): (TS19, RNA in situ) PMID:2022185
- Actb (actin, beta): (TS17, immunohistochemistry) PMID:26661618
- Aldh1a3 (aldehyde dehydrogenase family 1, subfamily A3): (TS17, RNA in situ) PMID:11025231
- Nr2c2 (nuclear receptor subfamily 2, group C, member 2): (TS18, RNA in situ) PMID:9694834
- Rai1 (retinoic acid induced 1): (TS17, knock-in reporter) PMID:15746153
- Nedd9 (neural precursor cell expressed, developmentally down-regulated gene 9): (TS17, immunohistochemistry) PMID:18282814; (TS17, RNA in situ) PMID:18282814
- Id4 (inhibitor of DNA binding 4): (TS19, RNA in situ) PMID:8989524
- Dag1 (dystroglycan 1): (TS19, immunohistochemistry) PMID:17676646
- Esrp1 (epithelial splicing regulatory protein 1): (TS17, RNA in situ) PMID:28363736
- Krt18 (keratin 18): (TS18, RNA in situ) PMID:15615879
- Nes (nestin): (TS19, immunohistochemistry) PMID:11071759
- Id2 (inhibitor of DNA binding 2): (TS19, RNA in situ) PMID:8989524
- Mpzl2 (myelin protein zero-like 2): (TS17, RNA in situ) PMID:28363736
- Melk (maternal embryonic leucine zipper kinase): (TS19, RNA in situ) PMID:10417823
- Scube3 (signal peptide, CUB domain, EGF-like 3): (TS17, knock-in reporter) PMID:20957652
- Fgf17 (fibroblast growth factor 17): (TS17, RNA in situ) PMID:23872235
- Bmp4 (bone morphogenetic protein 4): (TS17, RNA in situ) PMID:12694205; (TS17, RNA in situ) PMID:1893873; 1 more
- Frem2 (Fras1 related extracellular matrix protein 2): (TS19, RNA in situ) PMID:36495293
- Csnk2a1 (casein kinase 2, alpha 1 polypeptide): (TS19, immunohistochemistry) PMID:8184654
- Rbm24 (RNA binding motif protein 24): (TS19, immunohistochemistry) PMID:30133047; (TS17, immunohistochemistry) PMID:30133047; 1 more
- Id3 (inhibitor of DNA binding 3): (TS19, RNA in situ) PMID:8989524
- Sox2 (SRY (sex determining region Y)-box 2): (TS17, immunohistochemistry) PMID:18282814; (TS17, immunohistochemistry) PMID:26661618
- Eya4 (EYA transcriptional coactivator and phosphatase 4): (TS19, RNA in situ) PMID:29122676
- Tfap2a (transcription factor AP-2, alpha): (TS19, immunohistochemistry) PMID:10842061; (TS19, RNA in situ) PMID:10842061
- Bcl11b (B cell leukemia/lymphoma 11B): (TS17, RNA in situ) PMID:15465497
- Gnrh1 (gonadotropin releasing hormone 1): (TS19, immunohistochemistry) PMID:11071759; (TS19, immunohistochemistry) PMID:2655994; 1 more
- Ascl1 (achaete-scute family bHLH transcription factor 1): (TS19, immunohistochemistry) PMID:11071759
- Trim29 (tripartite motif-containing 29): (TS17, RNA in situ) PMID:28363736
- Id1 (inhibitor of DNA binding 1, HLH protein): (TS19, RNA in situ) PMID:8989524
- Msx1 (msh homeobox 1): (TS19, RNA in situ) PMID:1680043
- Egfr (epidermal growth factor receptor): (TS17, immunohistochemistry) PMID:12680467; (TS16, immunohistochemistry) PMID:12680467
- Rdh10 (retinol dehydrogenase 10 (all-trans)): (TS17, RNA in situ) PMID:18399539; (TS17, RNA in situ) PMID:28169399; 1 more
- Moxd1 (monooxygenase, DBH-like 1): (TS19, RNA in situ) PMID:29122676
- Cdh1 (cadherin 1): (TS19, immunohistochemistry) PMID:12761851; (TS19, RNA in situ) PMID:12761851; 1 more
- Mid1 (midline 1): (TS17, RNA in situ) PMID:26788540
- Fras1 (Fraser extracellular matrix complex subunit 1): (TS19, RNA in situ) PMID:36495293
- Mid2 (midline 2): (TS17, RNA in situ) PMID:26788540
- Sp8 (trans-acting transcription factor 8): (TS17, immunohistochemistry) PMID:23872235

Identifier: EMAPA:16801
Parent terms: is a nasal epithelium; part of nasal pit
Child terms with annotated genes: olfactory epithelium (3081)
